PMC7826847 F3
Homo sapiens, Enrichr library PFOCR Pathways 2023

Study: PMC7826847
Set type: genes read from a pathway figure of a published paper
Resource: https://pfocr.wikipathways.org/

Genes (9):
CDH2, CDH4, CP, CRK, DAB1, NECTIN1, NECTIN3, SRC, VLDLR
